Organism: Homo sapiens
Source: Harmonizome dataset GeneRIF Biological Term Annotations
Set type: biological term
Association: gene-biological term associations from literature-supported statements describing functions of genes
Measurement: association by literature curation

Genes (9):
- ENPP2 (ectonucleotide pyrophosphatase/phosphodiesterase 2)
- FLT3 (fms related receptor tyrosine kinase 3)
- ICAM1 (intercellular adhesion molecule 1)
- ITGAV (integrin subunit alpha V)
- LPAR3 (lysophosphatidic acid receptor 3)
- MYCN (MYCN proto-oncogene, bHLH transcription factor)
- RSF1 (remodeling and spacing factor 1)
- STAT3 (signal transducer and activator of transcription 3)
- VIL1 (villin 1)

Gene list: atx
